Chromosome 10
Rattus norvegicus, miEAA, miRBase Chromosomes precursor

microRNAs (37):
- rno-mir-103-1
- rno-mir-10a
- rno-mir-132
- rno-mir-142
- rno-mir-144
- rno-mir-146a
- rno-mir-152
- rno-mir-193a
- rno-mir-195
- rno-mir-196c
- rno-mir-21
- rno-mir-212
- rno-mir-218a-2
- rno-mir-22
- rno-mir-297
- rno-mir-301a
- rno-mir-3064
- rno-mir-3065
- rno-mir-324
- rno-mir-336
- rno-mir-338
- rno-mir-340-1
- rno-mir-340-2
- rno-mir-3547
- rno-mir-3549
- rno-mir-3562
- rno-mir-3568
- rno-mir-3577
- rno-mir-3594
- rno-mir-365
- rno-mir-423
- rno-mir-451
- rno-mir-484
- rno-mir-497
- rno-mir-632
- rno-mir-6326
- rno-mir-6327
